response to Gram-positive bacterium
Sus scrofa, Gene Ontology annotations

Any process that results in a change in state or activity of a cell or an organism (in terms of movement, secretion, enzyme production, gene expression, etc.) as a result of a stimulus from a Gram-positive bacterium.

Identifier: GO:0140459
Parent terms: is a response to bacterium
Aspect: biological process
Evidence codes: IEA electronic annotation

Genes annotated directly (2):
- AP3B1 (adaptor related protein complex 3 subunit beta 1): involved in, IEA
- NFKBIZ (NFKB inhibitor zeta): involved in, IEA
